# dilated cardiomyopathy 1Y

Organism: Homo sapiens
Source: Rat Genome Database disease ontology annotations
Evidence codes: EXP inferred from experiment; IAGP association of genotype and phenotype; ISS sequence or structural similarity

A dilated cardiomyopathy that has material basis in mutation in the TPM1 gene on chromosome 15q22.1.

Genes annotated directly (2):
- MED12 (mediator complex subunit 12): IAGP from ClinVar PMID:28492532
- TPM1 (tropomyosin 1): EXP from CTD; IAGP from ClinVar; IAGP from OMIM; 10 more

Identifier: DOID:0110457
Synonyms: CMD1Y
Parent terms: is a autosomal dominant disease; is a dilated cardiomyopathy
